Organism: Xenopus tropicalis
Source: Alliance of Genome Resources disease annotations
Evidence codes: IEA electronic annotation

Associated genes (1):
- ppfia3 (protein tyrosine phosphatase, receptor type, f polypeptide (PTPRF), interacting protein (liprin), alpha 3): implicated via orthology, IEA based on PPFIA3 (Hsa)

Disease: Paul-Chao neurodevelopmental syndrome
An autosomal dominant intellectual developmental disorder characterized by global developmental delay, delayed walking, variably impaired intellectual development, and poor or absent speech that has material basis in heterozygous mutation in the PPFIA3 gene on chromosome 19q13.
Identifier: DOID:0070823
Synonyms: INTELLECTUAL DEVELOPMENTAL DISORDER WITH IMPAIRED SPEECH, DYSMORPHIC FACIES, AND BEHAVIORAL ABNORMALITIES; NEDPACH; PPFIA3-RELATED NEURODEVELOPMENTAL DISORDER
Parent terms: is a autosomal dominant intellectual developmental disorder; is a syndrome
